Organism: Homo sapiens
Source: Harmonizome dataset GeneSigDB Published Gene Signatures
Set type: PubMedID
Association: gene-PubMedID associations by PubMedID of publication reporting gene signature
Measurement: association by data aggregation

Genes (26):
- CSTB (cystatin B)
- SPP1 (secreted phosphoprotein 1)
- SLC7A11 (solute carrier family 7 member 11)
- BASP1 (brain abundant membrane attached signal protein 1)
- TREM2 (triggering receptor expressed on myeloid cells 2)
- GSR (glutathione-disulfide reductase)
- MMP12 (matrix metallopeptidase 12)
- ITSN1 (intersectin 1)
- RAB11FIP5 (RAB11 family interacting protein 5)
- SLC26A11 (solute carrier family 26 member 11)
- NR4A2 (nuclear receptor subfamily 4 group A member 2)
- THBS1 (thrombospondin 1)
- PLA2G7 (phospholipase A2 group VII)
- IGF1 (insulin like growth factor 1)
- RND3 (Rho family GTPase 3)
- TGFBR1 (transforming growth factor beta receptor 1)
- RGS2 (regulator of G protein signaling 2)
- FAM20C (FAM20C golgi associated secretory pathway kinase)
- TMEM273 (transmembrane protein 273)
- FGR (FGR proto-oncogene, Src family tyrosine kinase)
- FLT1 (fms related receptor tyrosine kinase 1)
- NFIA (nuclear factor I A)
- WWTR1 (WW domain containing transcription regulator 1)
- C2 (complement C2)
- CCR5 (C-C motif chemokine receptor 5)
- CCL2 (C-C motif chemokine ligand 2)

Gene list: 16166618-Table4
Study: PMID:16166618
Link: http://genesigdb.org/genesigdb/signaturedetail.jsp?signatureId=16166618-Table4
